Organism: Rattus norvegicus
Source: Alliance of Genome Resources disease annotations
Evidence codes: IEA electronic annotation

Associated genes (1):
- Hjv (hemojuvelin BMP co-receptor): implicated via orthology, IEA based on HJV (Hsa), Hjv (Mmu)

Disease: hemochromatosis type 2A
A hemochromatosis type 2 that has material basis in homozygous or compound heterozygous mutation in the HJV gene on chromosome 1q21.
Identifier: DOID:0111027
Synonyms: HFE2A; HJV-related condition
Parent terms: is a hemochromatosis type 2
